Organism: Xenopus laevis
Source: Gene Ontology annotations
Aspect: biological process
Evidence codes: IEA electronic annotation; IMP mutant phenotype

Genes annotated directly (3):
- rita1.L (RBPJ interacting and tubulin associated 1 L homeolog): acts upstream of or within, IMP PMID:21102556
- dlk2.S (delta-like 2 homolog S homeolog): acts upstream of or within, IEA
- dlk2.L (delta-like 2 homolog L homeolog): acts upstream of or within, IEA

GO term: negative regulation of Notch signaling pathway
Any process that stops, prevents, or reduces the frequency, rate or extent of the Notch signaling pathway.
Identifier: GO:0045746
Synonyms: down regulation of Notch signaling pathway; down-regulation of Notch signaling pathway; downregulation of Notch signaling pathway; negative regulation of N signaling pathway; negative regulation of N signalling pathway; negative regulation of Notch signalling pathway
Parent terms: is a regulation of Notch signaling pathway; is a negative regulation of signal transduction
Regulates: negatively regulates Notch signaling pathway
